Organism: Rattus norvegicus
Source: Gene Ontology annotations
Aspect: biological process
Evidence codes: IEA electronic annotation; IMP mutant phenotype; ISO sequence orthology; ISS sequence or structural similarity

Genes annotated directly (9):
- Fktn (fukutin): acts upstream of or within, ISO
- Neurod2 (neuronal differentiation 2): involved in, ISS; ISO
- Ogdh (oxoglutarate dehydrogenase): involved in, IEA; ISO
- Dixdc1 (DIX domain containing 1): involved in, IMP PMID:19339625
- Ezh2 (enhancer of zeste 2 polycomb repressive complex 2 subunit): acts upstream of or within, ISO
- Agtr2 (angiotensin II receptor, type 2): involved in, IMP PMID:19682991
- Kif14 (kinesin family member 14): involved in, IEA; ISO
- Clp1 (cleavage factor polyribonucleotide kinase subunit 1): involved in, ISS; IEA; ISO
- Cdk5 (cyclin-dependent kinase 5): acts upstream of or within, ISO

Further genes annotated to more specific terms (63):
- Top2a (DNA topoisomerase II alpha)
- Ldb1 (LIM domain binding 1)
- Kndc1 (kinase non-catalytic C-lobe domain containing 1)
- Rere (arginine-glutamic acid dipeptide repeats)
- Nfix (nuclear factor I X)
- Sez6l (seizure related 6 homolog like)
- Map2k1 (mitogen activated protein kinase kinase 1)
- Lhx1 (LIM homeobox 1)
- Grid2 (glutamate ionotropic receptor delta type subunit 2)
- Ophn1 (oligophrenin 1)
- Zfp365 (zinc finger protein 365)
- Psap (prosaposin)
- Gli2 (GLI family zinc finger 2)
- Rora (RAR-related orphan receptor A)
- Usp9x (ubiquitin specific peptidase 9, X-linked)
- Smo (smoothened, frizzled class receptor)
- Faim2 (Fas apoptotic inhibitory molecule 2)
- Foxp2 (forkhead box P2)
- Ccdc134 (coiled-coil domain containing 134)
- Ptpn11 (protein tyrosine phosphatase, non-receptor type 11)
- Prox1 (prospero homeobox 1)
- Cend1 (cell cycle exit and neuronal differentiation 1)
- Lhx5 (LIM homeobox 5)
- Aars1 (alanyl-tRNA synthetase 1)
- Cntnap2 (contactin associated protein 2)
- Serpine2 (serpin family E member 2)
- Mtpn (myotrophin)
- Whrn (whirlin)
- B4galt2 (beta-1,4-galactosyltransferase 2)
- Hspa5 (heat shock protein family A (Hsp70) member 5)
- Cbln1 (cerebellin 1 precursor)
- Ttll1 (TTL family tubulin polyglutamylase complex subunit L1)
- Mdk (midkine)
- Agtpbp1 (ATP/GTP binding carboxypeptidase 1)
- Naglu (N-acetyl-alpha-glucosaminidase)
- Gli1 (GLI family zinc finger 1)
- Wnt7a (Wnt family member 7A)
- Skor2 (SKI family transcriptional corepressor 2)
- Rfx4 (regulatory factor X4)
- Dll1 (delta like canonical Notch ligand 1)
- Comt (catechol-O-methyltransferase)
- Herc1 (HECT and RLD domain containing E3 ubiquitin protein ligase family member 1)
- Atg7 (autophagy related 7)
- Uqcrq (ubiquinol-cytochrome c reductase, complex III subunit VII)
- Sez6l2 (seizure related 6 homolog like 2)
- Coq8b (coenzyme Q8B)
- Ttbk2 (tau tubulin kinase 2)
- Atxn2 (ataxin 2)
- Nrxn1 (neurexin 1)
- Ulk1 (unc-51 like autophagy activating kinase 1)
- Pcnt (pericentrin)
- Myh10 (myosin heavy chain 10)
- Cacna1a (calcium voltage-gated channel subunit alpha1 A)
- Gba1 (glucosylceramidase beta 1)
- Ttc21b (tetratricopeptide repeat domain 21B)
- Atp2b2 (ATPase plasma membrane Ca2+ transporting 2)
- Klhl1 (kelch-like family member 1)
- Trnp1 (TMF1-regulated nuclear protein 1)
- Slc25a46 (solute carrier family 25, member 46)
- Arcn1 (archain 1 coat protein complex I subunit delta)
- Sez6 (seizure related 6 homolog)
- Atp7a (ATPase copper transporting alpha)
- Tuba1a (tubulin, alpha 1A)

GO term: cerebellar cortex development
The process whose specific outcome is the progression of the cerebellar cortex over time, from its formation to the mature structure. The cerebellar cortex is a thin mantle of gray matter that covers the surface of each cerebral hemisphere. It has a characteristic morphology with convolutions (gyri) and crevices (sulci) that have specific functions. Six layers of nerve cells and the nerve pathways that connect them comprise the cerebellar cortex. Together, these regions are responsible for the processes of conscious thought, perception, emotion and memory as well as advanced motor function.
Identifier: GO:0021695
Parent terms: is a animal gross anatomical part developmental process; part of cerebellum development
Child terms with annotated genes: cerebellar molecular layer development (3); cerebellar Purkinje cell layer development (39); cerebellar granular layer development (19); cerebellar cortex morphogenesis (50); cerebellar cortex maturation (3)
